Organism: Homo sapiens
Source: Harmonizome dataset Reactome Pathways 2024
Set type: pathway
Association: protein-pathway associations from curated pathways
Measurement: association by literature curation

Genes (151):
PPP2R1B PDE12 ILF3 TUBB4B KPNA3 TUBB3 NUP205 EIF4A1 NUP88 SEH1L TUBA4B TRIM25 PPP2CA EIF4G1 UBE2L6 TUBB8B KPNA4 EIF2S1 TUBA3C EIF4G3 TUBA1B NUP153 TUBA8 NUP188 EIF2S3
TUBA4A UBA7 NCK1 EIF4E TUBB2A SPHK1 IKBKB HSPA2 MX1 FAAP20 UBE2I CENPX CHUK FLNB TUBAL3 DHX9 EIF4A3 SNCA ABCE1 PPP2R1A RAE1 EIF2AK2 NPM1 CDK1 ILF2
IFIT1 TUBB8 TUBA3E RANBP2 CENPS-CORT PPM1B RNASEL OAS1 HERC5 EIF4G2 SEC13 NUP58 OAS2 NUP62 STAT3 IKBKG TUBB4A FANCG KPNA1 KPNA2 NUP35 EIF4E3 UBC NUP54 NUP42
IRF3 HSPA1L FANCL NUP210 ISG15 PLCG1 DNAJC3 HSPA1A EIF4E2 UBE2N GNL3 TUBB6 EIF4A2 TUBA1C NUP133 TUBA1A PRKRA NEDD4 MX2 FAAP24 HSPA8 OAS3 SUMO1 MAVS NUP160
NUP50 FANCA FANCB TARBP2 FANCC DUS2 EIF2S2 STAT1 MAPT UBB TUBB2B FANCF ADAR OASL PPP2CB NUP214 USP18 NUP85 AAAS NUP37 UBE2E1 HSPA1B KPNB1 MAP2K6 PIN1
TUBB1 NDC1 FANCE BECN1 TPR PTPN2 NUP107 POM121 RIGI FAAP100 NUP98 RPS27A TP53 FANCM FLNA POM121C NUP155 MAPK3 NUP93 UBA52 PPP2R5A KPNA7 KPNA5 JAK1 NUP43
ARIH1

Set: Antiviral mechanism by IFN-stimulated genes
Link: https://reactome.org/PathwayBrowser/#/R-HSA-1169410
